CEPshVR(WBbt:0004923)
Caenorhabditis elegans, WormEnrichr library Anatomic Associations WormBase 2018

Set type: genes associated with an anatomical structure

Genes (9):
- hlh-17 (Helix-loop-helix protein 17)
- inx-11 (Innexin;Innexin-11)
- inx-13 (Innexin)
- inx-3 (Innexin-3)
- inx-5 (Innexin-5)
- nas-11 (Zinc metalloproteinase nas-11)
- nhr-57 (Nuclear hormone receptor family member nhr-57)
- ptr-10 (SSD domain-containing protein)
- sng-1 (Synaptogyrin homolog 1)
